Organism: Caenorhabditis elegans
Source: Gene Ontology annotations
Aspect: biological process
Evidence codes: IMP mutant phenotype

Genes annotated directly (4):
- rab-8 (Ras-related protein Rab-8A): involved in, IMP PMID:11378383
- smg-2 (Regulator of nonsense transcripts 1): involved in, IMP PMID:2583479
- smg-5 (PIN domain-containing protein): involved in, IMP PMID:2583479
- smg-6 (PIN domain-containing protein;PINc domain-containing protein): involved in, IMP PMID:2583479

GO term: embryonic genitalia morphogenesis
The process, occurring in the embryo, by which the anatomical structures of the genitalia are generated and organized.
Identifier: GO:0030538
Parent terms: is a genitalia morphogenesis; is a embryonic organ morphogenesis
